# aspartylglucosaminuria

Organism: Homo sapiens
Source: DISEASES (Jensen lab), knowledge channel; confidence from 1 to 5

A lysosomal storage disease that is characterized by delayed speech at 2-3 years of age, has material basis in mutations in the AGA gene that result in the absence or shortage of the aspartylglucosaminidase enzyme in lysosomes, preventing the normal breakdown of glycoproteins.

Genes annotated directly (1):
- AGA (aspartylglucosaminidase): confidence 5, MedlinePlus

Identifier: DOID:0050461
Synonyms: AGA deficiencies; AGA deficiency; AGU; aspartylglucosamidase (AGA) deficiency; aspartylglucosamidase deficiencies; aspartylglucosamidase deficiency
Parent terms: is a lysosomal storage disease
